Organism: Drosophila melanogaster
Source: FlyEnrichr library GO Biological Process 2018
Set type: genes annotated to a Gene Ontology biological process

Genes (12):
- smog (smog)
- ac (achaete)
- Spt6 (Spt6)
- ush (u-shaped)
- SREBP (Sterol regulatory element binding protein)
- wisp (wispy)
- pnr (pannier)
- Gprk2 (G protein-coupled receptor kinase 2)
- Atf-2 (Activating transcription factor-2)
- Ptip (PAX transcription activation domain interacting protein)
- CG4325 (uncharacterized protein)
- MED25 (Mediator complex subunit 25)

Gene set: regulation of cellular biosynthetic process (GO:0031326)
